GOBP_REGULATION_OF_NUCLEOTIDE_METABOLIC_PROCESS
Mus musculus, MSigDB 2026.2.Mm, GO biological process

regulation of nucleotide metabolic process

Exact source: GO:0006140

Members (101):
- Zbtb7a (zinc finger and BTB domain containing 7a)
- Map2k1 (mitogen-activated protein kinase kinase 1)
- Sirt6 (sirtuin 6)
- Igf1 (insulin-like growth factor 1)
- Prkn (parkin RBR E3 ubiquitin protein ligase)
- Arnt (aryl hydrocarbon receptor nuclear translocator)
- Tigar (Trp53 induced glycolysis regulatory phosphatase)
- Bend3 (BEN domain containing 3)
- Prxl2c (peroxiredoxin like 2C)
- Esrrb (estrogen related receptor, beta)
- Slc4a4 (solute carrier family 4 (anion exchanger), member 4)
- Ins2 (insulin II)
- Fbp1 (fructose bisphosphatase 1)
- Ndufc2 (NADH:ubiquinone oxidoreductase subunit C2)
- Rptor (regulatory associated protein of MTOR, complex 1)
- Lacc1 (laccase domain containing 1)
- Ppp2ca (protein phosphatase 2 (formerly 2A), catalytic subunit, alpha isoform)
- Mlxipl (MLX interacting protein-like)
- Eif6 (eukaryotic translation initiation factor 6)
- Macroh2a1 (macroH2A.1 histone)
- Trim63 (tripartite motif-containing 63)
- Mtor (mechanistic target of rapamycin kinase)
- Myc (Myc proto-oncogene, bHLH transcription factor)
- Cbfa2t3 (CBFA2/RUNX1 translocation partner 3)
- Insr (insulin receptor)
- Gpd1 (glycerol-3-phosphate dehydrogenase 1 (soluble))
- Antkmt (adenine nucleotide translocase lysine methyltransferase)
- Ins1 (insulin I)
- Uchl1 (ubiquitin carboxy-terminal hydrolase L1)
- Prkaa1 (protein kinase, AMP-activated, alpha 1 catalytic subunit)
- Gck (glucokinase)
- Ppara (peroxisome proliferator activated receptor alpha)
- Adcy10 (adenylate cyclase 10)
- App (amyloid beta precursor protein)
- Tmsb4x (thymosin, beta 4, X chromosome)
- Trp53 (transformation related protein 53)
- Htr2a (5-hydroxytryptamine (serotonin) receptor 2A)
- Slc25a12 (solute carrier family 25 (mitochondrial carrier, Aralar), member 12)
- Mtch2 (mitochondrial carrier 2)
- Adora2b (adenosine A2b receptor)
- Parp1 (poly (ADP-ribose) polymerase family, member 1)
- Il3 (interleukin 3)
- Mir1a-1 (microRNA 1a-1)
- Guca1a (guanylate cyclase activator 1a (retina))
- Eno1 (enolase 1, alpha non-neuron)
- Zbtb20 (zinc finger and BTB domain containing 20)
- P2rx7 (purinergic receptor P2X, ligand-gated ion channel, 7)
- Ppargc1a (peroxisome proliferative activated receptor, gamma, coactivator 1 alpha)
- Ogt (O-linked N-acetylglucosamine (GlcNAc) transferase (UDP-N-acetylglucosamine:polypeptide-N-acetylglucosaminyl transferase))
- Slc2a6 (solute carrier family 2 (facilitated glucose transporter), member 6)
- Dnajc30 (DnaJ heat shock protein family (Hsp40) member C30)
- Ier3 (immediate early response 3)
- Prkaa2 (protein kinase, AMP-activated, alpha 2 catalytic subunit)
- Nqo1 (NAD(P)H dehydrogenase, quinone 1)
- Trex1 (three prime repair exonuclease 1)
- Myog (myogenin)
- Entpd1 (ectonucleoside triphosphate diphosphohydrolase 1)
- Me2 (malic enzyme 2, NAD(+)-dependent, mitochondrial)
- Fdx1 (ferredoxin 1)
- Src (src proto-oncogene, non-receptor tyrosine kinase)
- Stat3 (signal transducer and activator of transcription 3)
- Nupr1 (nuclear protein transcription regulator 1)
- Hnf1a (HNF1 homeobox A)
- Hsd11b1 (hydroxysteroid 11-beta dehydrogenase 1)
- Prkag1 (protein kinase, AMP-activated, gamma 1 non-catalytic subunit)
- Rd3 (retinal degeneration 3)
- Sphk2 (sphingosine kinase 2)
- Bcl2l1 (BCL2-like 1)
- Fis1 (fission, mitochondrial 1)
- Ep300 (E1A binding protein p300)
- Mir1a-2 (microRNA 1a-2)
- Arl2 (ADP-ribosylation factor-like 2)
- Vcp (valosin containing protein)
- Dnm1l (dynamin 1-like)
- Mlst8 (MTOR associated protein, LST8 homolog (S. cerevisiae))
- Atpsckmt (ATP synthase C subunit lysine N-methyltransferase)
- Gapdhs (glyceraldehyde-3-phosphate dehydrogenase, spermatogenic)
- Il4 (interleukin 4)
- Prkag2 (protein kinase, AMP-activated, gamma 2 non-catalytic subunit)
- Actn3 (actinin alpha 3)
- Prkag3 (protein kinase, AMP-activated, gamma 3 non-catalytic subunit)
- Git1 (GIT ArfGAP 1)
- Ifng (interferon gamma)
- Flcn (folliculin)
- Psen1 (presenilin 1)
- Pfkfb1 (6-phosphofructo-2-kinase/fructose-2,6-biphosphatase 1)
- Aldob (aldolase B, fructose-bisphosphate)
- Hdac4 (histone deacetylase 4)
- Tafazzin (tafazzin, phospholipid-lysophospholipid transacylase)
- Jmjd8 (jumonji domain containing 8)
- Ddit4 (DNA-damage-inducible transcript 4)
- Atp5if1 (ATP synthase inhibitory factor subunit 1)
- Hpca (hippocalcin)
- Trem2 (triggering receptor expressed on myeloid cells 2)
- Ncor1 (nuclear receptor co-repressor 1)
- Prkaca (protein kinase, cAMP dependent, catalytic, alpha)
- Pid1 (phosphotyrosine interaction domain containing 1)
- Me1 (malic enzyme 1, NADP(+)-dependent, cytosolic)
- Slc4a1 (solute carrier family 4 (anion exchanger), member 1)
- Tspo (translocator protein)
- Hif1a (hypoxia inducible factor 1, alpha subunit)
